# mitochondrial matrix

Organism: Mus musculus
Source: Gene Ontology annotations
Aspect: cellular component
Evidence codes: EXP inferred from experiment; HDA high-throughput direct assay; IBA biological aspect of ancestor; IDA direct assay; IEA electronic annotation; IGI genetic interaction; IMP mutant phenotype; IPI physical interaction; ISO sequence orthology; ISS sequence or structural similarity; NAS non-traceable author statement; TAS traceable author statement

The gel-like material, with considerable fine structure, that lies in the matrix space, or lumen, of a mitochondrion. It contains the enzymes of the tricarboxylic acid cycle and, in some organisms, the enzymes concerned with fatty acid oxidation.

Genes annotated directly (172):
- Cpt2: is active in, IMP PMID:28916721
- Coq3: is active in, IDA PMID:23045551; ISO PMID:10419476
- Sdha: is active in, IDA PMID:16120479
- Hspe1-rs1: is active in, IBA | located in, ISO
- Aldh4a1: is active in, IDA PMID:40355545 | located in, IEA
- Mettl17 (methyltransferase like 17): located in, IDA PMID:31487196; IEA
- Acsm5 (acyl-CoA synthetase medium-chain family member 5): is active in, IBA | located in, ISS; IEA
- Cdk1: colocalizes with, IDA PMID:24746669; IEA; ISO
- Sdhc (succinate dehydrogenase complex, subunit C, integral membrane protein): is active in, IDA PMID:16120479
- Nmnat3: is active in, IDA PMID:20126265; IDA PMID:31553812 | located in, IEA
- Bckdhb: is active in, IDA PMID:9611264; ISS | located in, ISS; IEA
- Spata18: is active in, IBA; ISO | located in, ISS; IEA; ISO
- Lrrk2: located in, IDA PMID:17120249
- Flad1: is active in, IEA; ISO | located in, ISS; IEA; ISO
- Rida: located in, ISS; ISO
- Ccnb1: colocalizes with, IDA PMID:24746669; IBA; IEA; ISO
- Acss1 (acyl-CoA synthetase short-chain family member 1): is active in, IDA PMID:11150295 | located in, IDA PMID:11150295; ISS; IEA; ISO
- Pmpca: is active in, IEA; ISO | located in, ISS; IEA
- Dlst: is active in, IPI with Dhtkd1 PMID:32160276 | located in, ISS; IEA
- Mlycd: is active in, IBA | located in, IDA PMID:23746352; ISS; IEA; ISO
- D2hgdh (D-2-hydroxyglutarate dehydrogenase): is active in, ISO PMID:15070399
- Ak3: is active in, IBA | located in, IDA PMID:11485571; ISS; IEA; ISO
- Mdh2 (malate dehydrogenase 2, NAD (mitochondrial)): is active in, IDA PMID:31648943; IDA PMID:5496232; IEA; ISO | located in, ISS; IEA; ISO
- Sdhb: is active in, IDA PMID:16120479
- Pdpr: is active in, IBA | located in, IEA
- Slc27a3: located in, TAS
- Cbr2: located in, EXP PMID:8040004; IEA
- Me3: is active in, IDA PMID:25711 | located in, IEA
- Cox15: is active in, ISO PMID:12474143
- Dbt: is active in, IDA PMID:16579849; ISS | located in, ISS; IEA
- Uqcc2: is active in, IBA | located in, IDA PMID:22363741; IEA
- Cps1: located in, TAS
- Phykpl: is active in, ISO PMID:22241472
- Dap3: located in, IDA PMID:11017876
- Coq4: is active in, ISO PMID:32194061
- Idh3a: is active in, IDA PMID:27821630
- Prorp: is active in, IEA; ISO | located in, IEA
- Pcx: is active in, IDA PMID:26767982 | located in, ISS; IEA; ISO
- Hykk: is active in, ISO PMID:22241472
- Dglucy: located in, IDA PMID:28266638; IEA
- Nrdc: is active in, IBA; ISO
- Cs (citrate synthase): is active in, IDA PMID:31857692; IBA | located in, IDA PMID:25378300; ISS; IEA; ISO
- Gpt2: is active in, IMP PMID:37414778 | located in, IEA
- Clpx: is active in, IBA | located in, ISS; ISO
- Hint2: is active in, IDA PMID:29913563
- Bckdha: is active in, IDA PMID:9611264; ISS | located in, ISS; IEA
- Sucla2: is active in, IGI with Cs PMID:24271779 | located in, IEA
- Etfa: located in, NAS PMID:8504797; ISS; IEA; ISO
- Aco2: is active in, IDA PMID:32212192
- Gtpbp10: is active in, IEA; ISO | located in, IEA
- Hspa9: is active in, IDA PMID:29913563; IEA; ISO | located in, IDA PMID:11092755; IDA PMID:28376086; ISS; IEA; 1 more
- Mipep: is active in, IBA | located in, IEA; ISO
- Mrpl44: located in, IDA PMID:26221731; IEA
- Suclg1: is active in, IGI with Cs PMID:24271779; IDA PMID:27496549
- Aadat: is active in, ISO; ISO PMID:12126930
- Aass: is active in, IDA PMID:18936211 | located in, IEA
- Hspa1b: located in, ISO PMID:17376863
- Acot13: located in, IDA PMID:31676684
- Acadsb: is active in, ISO PMID:6874697 | located in, IEA
- Sirt4: is active in, IBA | located in, IDA PMID:23746352; ISS; IEA; ISO
- Cyp11a1: is active in, ISO PMID:22877869
- Pdha2: is active in, IBA | located in, ISS; IEA
- Atxn3: located in, IDA PMID:18353661
- Fastk: is active in, IBA | located in, IEA
- Pdss2: is active in, IDA PMID:15200409
- Coq5: is active in, ISO PMID:32194061 | located in, IEA; ISO
- Nudt8: located in, TAS
- Sdhd: is active in, IDA PMID:16120479
- Hibch: is active in, ISO PMID:31409769 | located in, IEA; ISO
- Ttc5: located in, EXP PMID:25168243; IEA
- Fdps: is active in, IBA | located in, ISO
- Dhtkd1: is active in, IDA PMID:28545977 | located in, IEA
- Glud1: is active in, IMP PMID:39121856 | located in, IDA PMID:17923681
- Fastkd2: is active in, IDA PMID:29617655; IBA | located in, ISS; IEA; ISO
- Mthfd1l: is active in, IMP PMID:29483189 | located in, IEA
- Mocs1 (molybdenum cofactor synthesis 1): is active in, IEA; ISO; ISO PMID:31996372 | located in, ISS; IEA; ISO
- Bcat2: is active in, IDA PMID:14755340
- Nipsnap1: is active in, ISS; IEA; ISO | located in, ISS; IEA
- Nln: is active in, IDA PMID:29183787; IBA
- Mtg2: is active in, ISO | located in, IEA; ISO
- Fpgs: is active in, IDA PMID:24532667; IEA; ISO | located in, IEA; ISO
- Shmt2: is active in, IDA PMID:34383924 | located in, ISO; IEA
- Pdss1: is active in, IDA PMID:15200409 | located in, IEA
- Aldh18a1 (aldehyde dehydrogenase 18 family, member A1): is active in, IDA PMID:40355545; IEA; ISO | located in, EXP PMID:39506109; IEA
- Lyrm7: is active in, IBA | located in, IEA; ISO
- Ppm1k: is active in, IDA PMID:17374715 | located in, IDA PMID:17374715; ISS; IEA; ISO
- Nat8l: is active in, IDA PMID:20385109; IDA PMID:24155240
- Mrm1: is active in, ISO | located in, EXP PMID:24036117; ISS; IEA; ISO
- Sirt3: located in, IDA PMID:17923681; EXP PMID:19241369; EXP PMID:19333382; EXP PMID:23283301; 2 more | part of, IEA
- Pmpcb: is active in, IEA; ISO | located in, ISS; IEA; ISO
- Mthfd2: is active in, IDA PMID:12024029 | located in, IEA
- Fahd1: is active in, ISO PMID:21878618
- Echs1: is active in, IDA PMID:35962613 | located in, IEA; ISO
- Trp53: located in, IDA PMID:22726440; ISS; IEA; ISO
- Suclg2: is active in, IDA PMID:27496549 | located in, IEA
- Mccc2: is active in, IPI with Vhl PMID:41435818 | located in, IEA; ISO
- Foxo3: colocalizes with, IDA (existence overlaps cellular response to glucose starvation) PMID:29445193; IBA; IEA; ISO | located in, EXP PMID:23283301; IEA; ISO
- Rtn4ip1: is active in, IDA PMID:37884807; ISO | located in, IEA
- Mthfd2l (methylenetetrahydrofolate dehydrogenase (NADP+ dependent) 2-like): is active in, ISO PMID:24733394 | located in, ISO; IEA
- Gtpbp6: located in, ISS; ISO
- Nsun4: is active in, ISO | located in, ISO; ISS
- Fh1: is active in, IDA PMID:31648943; IDA PMID:5496232
- Ndufa10: located in, EXP PMID:38575788; IEA
- Acat1: is active in, IDA PMID:37582428 | located in, ISO; IEA
- Gcdh: is active in, IDA PMID:16573641 | located in, IEA
- Myg1: is active in, IEA; ISO | located in, EXP PMID:31081026; IEA; ISO
- Aldh1b1: is active in, IDA PMID:26086111 | located in, IEA
- Star: located in, EXP PMID:7588255; EXP PMID:7961770; IEA; ISO
- Casq1: located in, IDA PMID:7945294; IEA
- Adprs (ADP-ribosylserine hydrolase): located in, EXP PMID:24191052; IEA; ISO
- Hibadh: is active in, IPI with Sirt7 PMID:40140560
- Mettl15: is active in, IBA; IEA; ISO | located in, ISS; IEA; ISO
- Acot9: located in, IDA PMID:31676684; IEA
- Fech: is active in, IDA PMID:30366982
- Pdk4: located in, TAS; IEA
- Dld: is active in, IDA PMID:15356189 | located in, IEA
- Trub2: is active in, IBA; ISO | located in, ISS; IEA; ISO
- Ptpn1: located in, ISO | part of, IEA
- Auh: is active in, IDA PMID:10072761 | located in, IEA
- Angel2: is active in, IBA; IEA; ISO | located in, ISS; IEA
- Mccc1: is active in, IPI with Vhl PMID:41435818 | located in, ISS; IEA; ISO
- Ngb: located in, IDA PMID:22659017; IEA
- Ptcd1: is active in, IDA PMID:29617655; IBA; IEA; ISO | located in, ISS; IEA; ISO
- Acot2: located in, EXP PMID:25114170; IEA; ISO
- Acot7: located in, IDA PMID:31676684
- Ivd: is active in, IDA PMID:40774607 | located in, ISS; IEA; ISO
- Nipsnap2: is active in, ISS; ISO | located in, ISS; IEA
- Nags: is active in, IBA | located in, ISS; IEA
- Park7: located in, IDA (part of brain) PMID:15944198
- Aldh7a1: is active in, IDA PMID:20207735
- Tfb2m: is active in, IBA | located in, IEA; ISO
- C1qbp: is active in, IBA; ISO | located in, EXP PMID:17486078; EXP PMID:18166172; IEA; ISO
- Acsm3 (acyl-CoA synthetase medium-chain family member 3): is active in, IBA | located in, IDA PMID:11470804; TAS; IEA
- Gstz1: is active in, ISO
- Pycr1: is active in, IDA PMID:27796797; IDA PMID:33734376 | located in, IEA
- Oat: is active in, IDA PMID:9873834 | located in, ISS; IEA; ISO
- Ndufa9: located in, EXP PMID:38575788; IEA; ISO
- Aldh6a1: is active in, HDA PMID:14651853
- Nfs1: located in, IDA PMID:9738949; IEA; ISO
- Pck2: is active in, IDA PMID:23466304; IBA
- Aldh2: is active in, IDA PMID:3996732 | located in, ISO
- Hsd17b10: is active in, IDA PMID:11869808
- Acss3: is active in, IBA | located in, TAS; ISS; IEA; ISO
- Alas1: is active in, IMP PMID:33307066; IDA PMID:34900592 | located in, IEA
- Got2: is active in, IDA PMID:4193185 | located in, IEA
- Etfb (electron transferring flavoprotein, beta polypeptide): located in, NAS PMID:8504797; ISS; IEA; ISO
- Ak4: is active in, IBA | located in, IDA PMID:11485571; ISS; IEA; ISO
- Bloc1s1: located in, IDA PMID:22309213; IEA; ISO
- Acsm1: is active in, IBA | located in, IEA; ISO; ISS PMID:11470804
- Mettl4: located in, ISS; ISO
- Sirt5: is active in, IBA | located in, TAS; ISS; IEA; ISO
- Abat: is active in, IDA PMID:34192534 | located in, IEA; ISO
- Tmlhe: is active in, ISO; ISO PMID:11431483 | located in, IEA
- Alkbh7: located in, IDA PMID:23572141; IEA; ISO | part of, IDA PMID:23572141
- Gls: is active in, IDA PMID:22228304 | located in, ISS; IEA; ISO
- Me2: is active in, IDA PMID:6725250 | located in, ISS; IEA; ISO
- Pusl1: is active in, IBA | located in, IDA PMID:31693908; IEA
- Cox10: is active in, IDA PMID:16103131
- Pde2a: is active in, IBA | located in, EXP PMID:21724846; IDA PMID:21724846; IEA; ISO
- Hspd1: is active in, IBA; ISO | located in, ISS; IEA; ISO
- Pycr2: is active in, IDA PMID:33734376 | located in, IEA
- Mettl8: is active in, ISO
- Nampt: is active in, IDA PMID:31553812
- Neurl4: located in, IEA; ISO PMID:35157000
- Nadk2 (NAD kinase 2, mitochondrial): is active in, IMP PMID:28923496 | located in, IEA
- Adhfe1: is active in, IDA PMID:17559793 | located in, IEA
- Rpusd4: is active in, IDA PMID:29617655 | located in, ISS; IEA; ISO
- Acad8: is active in, IDA PMID:21659959 | located in, IEA
- Lonp1: is active in, ISS; IBA; ISO | located in, IEA; ISO
- Aldh5a1: is active in, IDA PMID:14651853
- Ogdh: is active in, IDA PMID:15356189
- Hax1: located in, EXP PMID:16814492; IDA PMID:26915802; IEA; ISO

Genes annotated directly: located in, ISO; IEA (7):
- Creb1 (cAMP responsive element binding protein 1)
- Dusp21 (dual specificity phosphatase 21)
- Glrx2 (glutaredoxin 2)
- Gstk1 (glutathione S-transferase kappa 1)
- Hmgcs2 (3-hydroxy-3-methylglutaryl-Coenzyme A synthase 2)
- Tfam (transcription factor A, mitochondrial)
- Timm44 (translocase of inner mitochondrial membrane 44)

Genes annotated directly: located in, ISS; IEA; ISO (50):
- 1700066M21Rik (RIKEN cDNA 1700066M21 gene)
- Abhd11 (abhydrolase domain containing 11)
- Acadl (acyl-Coenzyme A dehydrogenase, long-chain)
- Acadm (acyl-Coenzyme A dehydrogenase, medium chain)
- Acads (acyl-Coenzyme A dehydrogenase, short chain)
- Acot11 (acyl-CoA thioesterase 11)
- Agxt (alanine-glyoxylate aminotransferase)
- Atg4d (autophagy related 4D, cysteine peptidase)
- Aurkaip1 (aurora kinase A interacting protein 1)
- Cbr4 (carbonyl reductase 4)
- Chpf (chondroitin polymerizing factor)
- Clpp (caseinolytic mitochondrial matrix peptidase proteolytic subunit)
- Coasy (Coenzyme A synthase)
- Dars2 (aspartyl-tRNA synthetase 2 (mitochondrial))
- Ddx28 (DEAD box helicase 28)
- Dlat (dihydrolipoamide S-acetyltransferase)
- Ears2 (glutamyl-tRNA synthetase 2, mitochondrial)
- Fdx1 (ferredoxin 1)
- Grpel1 (GrpE-like 1, mitochondrial)
- Grpel2 (GrpE-like 2, mitochondrial)
- Grsf1 (G-rich RNA sequence binding factor 1)
- Gtpbp8 (GTP-binding protein 8 (putative))
- Hagh (hydroxyacyl glutathione hydrolase)
- Maip1 (matrix AAA peptidase interacting protein 1)
- Malsu1 (mitochondrial assembly of ribosomal large subunit 1)
- Mmut (methylmalonyl-Coenzyme A mutase)
- Mrpl12 (mitochondrial ribosomal protein L12)
- Mrps15 (mitochondrial ribosomal protein S15)
- Mtres1 (mitochondrial transcription rescue factor 1)
- Nme4 (NME/NM23 nucleoside diphosphate kinase 4)
- Nme6 (NME/NM23 nucleoside diphosphate kinase 6)
- Nudt1 (nudix hydrolase 1)
- Otc (ornithine transcarbamylase)
- Pcca (propionyl-Coenzyme A carboxylase, alpha polypeptide)
- Pccb (propionyl Coenzyme A carboxylase, beta polypeptide)
- Pde12 (phosphodiesterase 12)
- Pgk1 (phosphoglycerate kinase 1)
- Poldip2 (polymerase (DNA-directed), delta interacting protein 2)
- Pptc7 (PTC7 protein phosphatase homolog)
- Pyroxd2 (pyridine nucleotide-disulphide oxidoreductase domain 2)
- Rad51 (RAD51 recombinase)
- Rexo2 (RNA exonuclease 2)
- Rpusd3 (RNA pseudouridylate synthase domain containing 3)
- Tefm (transcription elongation factor, mitochondrial)
- Top3a (topoisomerase (DNA) III alpha)
- Trap1 (TNF receptor-associated protein 1)
- Trmt2b (TRM2 tRNA methyltransferase 2B)
- Tufm (Tu translation elongation factor, mitochondrial)
- Tyms (thymidylate synthase)
- Ywhag (tyrosine 3-monooxygenase/tryptophan 5-monooxygenase activation protein, gamma polypeptide)

Genes annotated directly: located in, ISO (17):
- Acaa2 (acetyl-CoA acyltransferase 2)
- Brca1 (breast cancer 1, early onset)
- Capn10 (calpain 10)
- Dhfr (dihydrofolate reductase)
- Dtymk (deoxythymidylate kinase)
- Kyat1 (kynurenine aminotransferase 1)
- Mcm8 (minichromosome maintenance 8 homologous recombination repair factor)
- Msra (methionine sulfoxide reductase A)
- Mthfs (5, 10-methenyltetrahydrofolate synthetase)
- Mthfsl (5, 10-methenyltetrahydrofolate synthetase-like)
- Pabpc5 (poly(A) binding protein, cytoplasmic 5)
- Parg (poly (ADP-ribose) glycohydrolase)
- Pin4 (peptidyl-prolyl cis/trans isomerase, NIMA-interacting, 4 (parvulin))
- Polg (polymerase (DNA directed), gamma)
- Prdx1 (peroxiredoxin 1)
- Snca (synuclein, alpha)
- Styxl1 (serine/threonine/tyrosine interacting-like 1)

Genes annotated directly: is active in, IBA | located in, ISS; IEA; ISO (15):
Etfbkmt, Wars2, Primpol, Pdha1, Glrx5, Trmt5, Tbrg4, Nsun3, Pitrm1, Exd2, Lactb2, Hspe1, Them5, Sardh, Eral1

Genes annotated directly: located in, IEA (27):
- Gfm2 (G elongation factor, mitochondrial 2)
- Lars2 (leucyl-tRNA synthetase, mitochondrial)
- Mtif2 (mitochondrial translational initiation factor 2)
- Xrcc3 (X-ray repair complementing 3)
- Gm55359
- Eci1 (enoyl-Coenzyme A delta isomerase 1)
- Pdk2 (pyruvate dehydrogenase kinase, isoenzyme 2)
- Echdc2 (enoyl Coenzyme A hydratase domain containing 2)
- Nubpl (nucleotide binding protein-like)
- Tars2 (threonyl-tRNA synthetase 2, mitochondrial (putative))
- Guf1 (GUF1 homolog, GTPase)
- Prodh (proline dehydrogenase)
- Gatd3a (glutamine amidotransferase like class 1 domain containing 3A)
- Sars2 (seryl-aminoacyl-tRNA synthetase 2)
- Iars2 (isoleucine-tRNA synthetase 2, mitochondrial)
- Hadh (hydroxyacyl-Coenzyme A dehydrogenase)
- Pdk3 (pyruvate dehydrogenase kinase, isoenzyme 3)
- Gfm1 (G elongation factor, mitochondrial 1)
- Fars2 (phenylalanine-tRNA synthetase 2, mitochondrial)
- Alas2 (aminolevulinic acid synthase 2, erythroid)
- Bcl2l1 (BCL2-like 1)
- Hmgcl (3-hydroxy-3-methylglutaryl-Coenzyme A lyase)
- Shc1 (src homology 2 domain-containing transforming protein C1)
- Tst (thiosulfate sulfurtransferase, mitochondrial)
- Bckdk (branched chain ketoacid dehydrogenase kinase)
- Mcat (malonyl CoA:ACP acyltransferase (mitochondrial))
- Pdhx (pyruvate dehydrogenase complex, component X)

Genes annotated directly: is active in, IEA; ISO (8):
Trmt10c Slirp Elac2 Mrm2 Mrm3 Gadd45gip1 Cdk5rap1 Rbfa

Genes annotated directly: located in, IEA; ISO (21):
- Dhx30 (DExH-box helicase 30)
- Ogdhl (oxoglutarate dehydrogenase-like)
- Rcc1l (reculator of chromosome condensation 1 like)
- Lrpprc (leucine-rich PPR-motif containing)
- Ndufaf8 (NADH:ubiquinone oxidoreductase complex assembly factor 8)
- Ngrn (neugrin, neurite outgrowth associated)
- Rps3 (ribosomal protein S3)
- Pdk1 (pyruvate dehydrogenase kinase, isoenzyme 1)
- Ptcd3 (pentatricopeptide repeat domain 3)
- Polrmt (polymerase (RNA) mitochondrial (DNA directed))
- Sdhaf2 (succinate dehydrogenase complex assembly factor 2)
- Csl (citrate synthase like)
- Polg2 (polymerase (DNA directed), gamma 2, accessory subunit)
- Yars2 (tyrosyl-tRNA synthetase 2 (mitochondrial))
- Ccar2 (cell cycle activator and apoptosis regulator 2)
- Hsd17b8 (hydroxysteroid 17-beta dehydrogenase 8)
- Dnaja3 (DnaJ heat shock protein family (Hsp40) member A3)
- Ethe1 (ethylmalonic encephalopathy 1)
- Mars2 (methionine-tRNA synthetase 2 (mitochondrial))
- Sod2 (superoxide dismutase 2, mitochondrial)
- Mterf3 (mitochondrial transcription termination factor 3)

Genes annotated directly: located in, ISS; IEA (10):
- Bdh1 (3-hydroxybutyrate dehydrogenase, type 1)
- Fdx2 (ferredoxin 2)
- Nars2 (asparaginyl-tRNA synthetase 2 (mitochondrial)(putative))
- Ndufaf1 (NADH:ubiquinone oxidoreductase complex assembly factor 1)
- Pars2 (prolyl-tRNA synthetase (mitochondrial)(putative))
- Pdhb (pyruvate dehydrogenase (lipoamide) beta)
- Sdhaf1 (succinate dehydrogenase complex assembly factor 1)
- Sdhaf3 (succinate dehydrogenase complex assembly factor 3)
- Sdhaf4 (succinate dehydrogenase complex assembly factor 4)
- Tsfm (Ts translation elongation factor, mitochondrial)

Genes annotated directly: is active in, IBA (14):
Acsm2 Acsm4 Angel1 Bola3 Dmgdh Fastkd1 Fastkd3 Fastkd5 Iba57 Iscu Mterf1a Mterf1b Mterf2 Tfb1m

Genes annotated directly: is active in, ISO | located in, ISS; IEA; ISO (4):
- Supv3l1 (suppressor of var1, 3-like 1 (S. cerevisiae))
- Mtg1 (mitochondrial ribosome-associated GTPase 1)
- Pnpt1 (polyribonucleotide nucleotidyltransferase 1)
- Ppif (peptidylprolyl isomerase F (cyclophilin F))

Complexes and other annotated entities (1):
- Electron transfer flavoprotein complex: located in, NAS PMID:8504797

Further genes annotated to more specific terms (101):
Mrps2, Mrps26, Mrpl38, Mrpl27, Mrps14, Dnajc15, Mrpl15, Mrps18b, Hadha, Mrpl35, Etfdh, Mrps25, Slc25a5, Mrps31, Mrps16, Mrps17, Mrpl51, Mrps30, Mrpl28, Mrpl55, Mrpl18, Mrpl11, Mrps5, Mrpl40, Mrpl32,
Mrpl10, Mpg, Uqcrc1, Mrpl9, Mrpl48, Mrpl57, Mrps33, Tert, Mrps24, Twnk, Mrpl39, Mrps18c, Mtnap1, Mrpl46, Mrpl3, Mrpl41, Mrpl58, Mrpl24, Mrpl2, Ssbp1, Dnajc19, Mrpl43, Mrps10, Mrps28, Mrps18a,
mt-Rnr1, Hadhb, Mrps11, mt-Rnr2, Mrpl22, Mrpl49, Pam16, Mrpl20, Mrps23, Atp5f1b, Mrpl37, Mrpl17, Mrps12, Mrps6, Mrps27, Mrpl34, Pif1, Mrpl45, Mrpl23, Mrps7, Mrpl1, Mrpl50, Mrpl21, Mrpl13, Mrpl4,
Lrrc59, Mrpl16, Chchd1, Dna2, Mrpl36, Mrpl52, Mrpl47, Acadvl, Mrpl14, Polq, Acacb, Vdac2, Atad3a, Mrps34, Mrps9, Mrpl33, Vdac1, Mrpl19, Mrpl30, Mrpl53, Top1mt, Mrps22, Mrps35, Mrpl42, Mrpl54,
Mrps21

Identifier: GO:0005759
Synonyms: mitochondrial lumen
Parent terms: is a intracellular organelle lumen; part of mitochondrion
Child terms with annotated genes: PAM complex, Tim23 associated import motor (6); gamma DNA polymerase complex (3); mitochondrial ribosome (86); mitochondrial endopeptidase Clp complex (1); mitochondrial fatty acid beta-oxidation multienzyme complex (3); mitochondrial processing peptidase complex (3); mitochondrial electron transfer flavoprotein complex (3); mitochondrial nucleoid (51)
